Disease: temtamy preaxial brachydactyly syndrome
Species: Xenopus laevis
Database: Alliance of Genome Resources disease annotations
Description: A syndrome that is characterized by brachydactyly, hyperphalangism of digits, facial dysmorphism, dental anomalies, sensorineural hearing loss, delayed motor and mental development, and growth retardation and has material basis in homozygous mutation in the CHSY1 gene.
Identifier: DOID:0050814
Synonyms: CHSY1-RELATED CONDITION; Preaxial brachydactyly syndrome, Temtamy type; TPBS
Parent terms: is a brachydactyly; is a autosomal recessive disease; is a intellectual disability; is a syndrome; is a Mouth Abnormalities; is a Deafness; is a Tooth Abnormalities
Evidence codes: IEA electronic annotation

Associated genes (2):
- chsy1.L (chondroitin sulfate synthase 1 L homeolog): implicated via orthology, IEA based on CHSY1 (Hsa)
- chsy1.S (chondroitin sulfate synthase 1 S homeolog): implicated via orthology, IEA based on CHSY1 (Hsa)
